NR2F6 human tf ARCHS4 coexpression
Homo sapiens, Enrichr library ARCHS4 TFs Coexp

Set type: genes whose expression correlates most with the named gene across public RNA-seq samples
Resource: http://amp.pharm.mssm.edu/archs4

Genes (299):
TMEM250, ZNF598, SLC52A2, GCN1, LLGL2, CDK16, MRPS34, BOP1, SCYL1, DDB1, LRRC45, ECHS1, PKP3, ATAD3A, ZNF205, PCK2, DAZAP1, IPO4, PSMD3, ELF3, MYH14, CLDN4, PPP1R16A, PRKCSH, B4GALT2,
RABL6, GNA11, CD151, CNOT12, ESRRA, HDLBP, CDC42EP5, NHERF2, FKBP10, ZNF787, H2AX, SACK1H, PYCR1, STUB1, PLXNA1, SEMA3F, NELFB, PIK3R2, NHSL3, MGAT4B, SCAP, AKT1S1, TMEM54, EPHB4, FASTK,
PFDN6, AP1M2, TENT5B, SRM, ARHGAP39, U2AF2, AGPAT2, MRPL12, ARFGAP1, LZTS2, HNRNPAB, FOXA3, MAP2K2, RPS2, AURKAIP1, CLTB, RHOD, LSM4, SLC33A2, FGFR4, CANT1, PLXNB1, YKT6, DVL1, TRIM28,
PES1, NT5DC2, BCL2L12, P4HB, RFNG, PPP1R14B, EPS8L2, LRP5, BSG, MRPS2, KHSRP, CLDN7, SSH3, SLC25A10, BOK, RAB1B, ZNF768, CLUH, BTBD2, DYNC2I2, SERPINH1, RNF187, YAP1, PTBP1, CYC1,
GNB2, LONP1, PDAP1, UBE2M, TRAF4, OPLAH, WDR5, FBXW5, RPS10, TTLL12, FKBP4, BCAR1, SLC39A7, TBC1D16, COL18A1, MYBBP1A, TUBB4B, KRT19, LRFN4, ISOC2, DAG1, CBLC, SENP3, FBXL19, AP3D1,
RAC3, CLDN3, PPDPF, APH1A, TMEM129, NOC2L, SCAF1, SHC1, SIX5, ACTN4, ENTR1, RPL7A, FASN, NME2, PGP, ST14, NBL1, ECI1, PRELID1, REPIN1, SMARCD2, KIF1C, EIF4G1, ICMT, TST,
RECQL4, PLXNB2, PC, HDGF, ERF, MLEC, PTPRU, ESRP2, THOP1, RCC1L, EPN1, MOGS, NME4, INTS1, SH3GL1, NIBAN2, BAIAP2L1, CDC42EP1, SPINDOC, SURF4, SNX33, CAPN1, CPTP, ASS1, LAMA5,
SCRIB, AGRN, FGFRL1, TRAP1, NCLN, EIF3C, CAMSAP3, PTPA, PCDH1, PTPRF, MDK, PRSS8, SMG5, EEF2, SMARCA4, UPF1, ID1, SLC25A1, SLC27A4, NFE2L1, DAPK3, ARHGEF16, ZNF219, DDX54, CTB-50L17.10,
GIPC1, PDIA4, CORO1B, NPM3, RAD23B, SAPCD2, PKMYT1, TKT, MYO1C, PTGES2, SPR, JUP, DAB2IP, MISP, RCC2, AP1S1, KIAA2013, TOMM40, ELMO3, SACK1G, PLCB3, MST1R, PCYT2, MAZ, EIF5A,
SLC1A5, STRN4, USP5, SSRP1, CAPNS1, PTOV1, RAB25, MTCH1, LAD1, CBS, ADAM15, AHCY, RNPEP, PHGDH, IRAK1, VWA1, TUFM, POR, EDF1, CHPF, SDF4, JPT2, CENPB, LRP3, TRAF7,
PRPF19, TMUB1, ZNF282, POLRMT, SERINC2, SPINT1, LMNB2, CDC42BPB, GANAB, KIF26A, ADRM1, CARM1, INF2, DUS1L, LYPLA2, SLC2A4RG, NECTIN2, ABL1, MTA1, RPL8, IRF2BP1, FSCN1, CGN, ZMYND19, KAZALD1,
CDC34, SREBF1, TJP3, PACSIN3, TEAD4, SLC4A2, MBD3, CD276, PPP1R26, GFER, MMP15, TEAD3, KDELR1, UBE2S, BAG6, VARS1, EIF3B, CEP170B, SLC39A1, NACC1, TRIP6, PAK4, OBSL1, TPRN
